OR4F3 (Homo sapiens): relations recorded in curated interaction databases

OR4F3 interacts with UBTFL1 (IntAct/BioGRID) [PMID 32296183].